Organism: Rattus norvegicus
Source: Rat Genome Database disease ontology annotations
Evidence codes: ISO sequence orthology

Genes annotated directly (2):
- Celsr1 (cadherin, EGF LAG seven-pass G-type receptor 1): ISO from ClinVar PMID:25741868
- Cbl (Cbl proto-oncogene): ISO from ClinVar PMID:19387008

Further genes annotated to more specific terms (6):
Aldh7a1 Pnkp Setd1a Grin2a Plpbp Atp6v0c

Disease: early-onset epilepsy
This is a an epilepsy characterized by infantile or childhood onset of various possible types of seizures with possible global developmental delay, intellectual disability, or variable response to treatment with activated vitamin B6.
Identifier: DOID:9009338
Synonyms: EPILEPSY, EARLY-ONSET
Parent terms: is a epilepsy
Child terms with annotated genes: early-onset epilepsy 2 (1); early-onset epilepsy 3 (1); pyridoxine-dependent epilepsy (4)
